Organism: Homo sapiens
Source: ChEA3 tissue library, lymphatic
Content: genes co-expressed with the factor in samples of this tissue

Co-expressed genes (300):
UBL3, MXI1, PMP22, KLF3, RYBP, SOCS3, ZCCHC14, SNX9, TRIB1, ZNF25, CHSY1, CDR2, RGS7BP, ARID5B, CSRNP2, TRPC1, MFAP5, FOSL2, PNRC1, HABP4, ZNF385D, HEXIM1, FBLN7, PLPP3, MITF,
CD55, KLF9, TP53BP2, ETV3, ADAMTS3, CNRIP1, THBD, IER3, SELP, NR4A3, TGFB3, SPARCL1, SELE, LAPTM4A, USP53, SAV1, PRDM4, FEM1C, PTGS2, C16orf89, KDM6B, MBNL2, IGSF10, CCSER2, CXCL2,
TPPP3, CXCL3, ZNF204P, NFKBIZ, LHFPL6, SBDS, EGR1, EGR3, SLMAP, LGALSL, CCDC3, KLF4, RRAGC, APOD, OLFML3, CH25H, FILIP1L, MEDAG, SOX7, CSF3, DOK5, B4GALT1, PNMA1, RND3, PPTC7,
RNF38, CCL2, PELI1, SSH1, ZFP36, SFRP1, TCEAL3, CFD, PID1, MPP7, ECM2, CA11, JAM2, EMP1, MLLT10, CXCL14, PGRMC2, CPED1, RNASE1, ZBTB4, ZEB1, SLAIN2, TAMALIN, MYLIP, PHLDB2,
NR4A1, NFIL3, IGFBP5, PRELP, CMA1, IL33, MSRB3, DDR2, MFAP4, CFL2, MGP, CSRNP1, USP12, GADD45B, FNIP2, NR4A2, ATP1A2, HSPB8, NR3C2, RAB21, CRYAB, C1QTNF1, ZFAND5, OGN, ID4,
PODN, CNST, DNAJC19P5, KLF7, TCEAL4, LCA5, SYT15, DOC2B, SORBS1, FERMT2, TPBG, SNAI1, CCN3, NFATC2, SLIT3, PI16, LRRC17, TSC22D2, DPT, TMEM47, OTUD4, PDLIM3, IL6, GLT8D2, TPM1,
HBEGF, PRKAA2, ANGPTL1, ZMYND11, DLC1, FBXL3, MYC, IDS, SCARA5, PCOLCE2, MYOC, HMGCLL1, MYLK, HAS2, EDIL3, YBX3, NEXN, ZSWIM6, GADD45A, CPXM2, CRTAP, OLFML1, ATF3, ANGPTL2, PI15,
SLC2A3, PPP1R12B, PARM1, EOGT, RAMP2, LMOD1, FILIP1, OMD, PALLD, CCNI, PHF13, KITLG, TNXB, HR, CD34, ARHGEF15, RIPPLY2, RAPGEF4, CYBRD1, C1QTNF7, PPRC1, PPP3CC, HLA-U, MYADM, GASK1A,
PCGF5, SCARA3, MLF1, DNAJB5, CSRP2, PLN, KIF13A, SGCD, TUBAL3, AC013461.1, TAPT1, DNAJC18, FHL5, CHMP3, RGMA, SESTD1, THBS4, TPSAB1, PRRX2, PLAC9, OSBPL1A, ERF, SBSPON, MAMDC2, IRAG1,
ADAMTS1, IGKV1-6, RNF180, FMOD, MT1A, FCER1A, KLF11, TSHZ2, FZD7, RECK, LUM, SLCO2A1, TAB2, SEC24B, RP11-481H12.1, ABLIM1, RBPMS, PALMD, RNF19B, TMOD1, APOLD1, PRRX1, ZXDB, MT1M, CCL8,
CASQ2, DCN, IGFBP6, CCDC80, CX3CL1, CTSK, SLC22A2, PATL1, CYP2F2P, LTBP2, RUSC2, TIPARP, IGKJ4, CCN1, MAPK7, AC074338.4, RP13-228J13.6, AQP1, NTRK3, UGP2, NGRN, HPSE2, SEC63, TCF7L1, UBTD2,
CCN5, CDKN1A, HEY2, TACR1, EGR2, KDM3A, RERG, FSTL1, PCYOX1, SYNPO2, PLA2G5, CNN1, SH3PXD2B, MYOCD, TPM2, CDC50B, AFF1, ESYT2, PHF10, ITIH5, PRKAG2, JPH2, GABRG1, ST8SIA6, FOSL1

Transcription factor: NFE2L2 (NFE2 like bZIP transcription factor 2)
